Organism: Rattus norvegicus
Source: Reactome, Enrichment Map gene sets
Note: members projected from human orthologs

Genes (25):
Ncan, Uxs1, Dcn, Bgn, B4galt7, Xylt2, Gpc6, Vcan, Agrn, Cspg4, Sdc1, Gpc5, Bcan, Sdc2, Gpc3, Gpc1, Gpc2, Xylt1, Fam20b, Gpc4, Cspg5, Pxylp1, Sdc3, B3galt6, Sdc4

Pathway: Glycosaminoglycan-protein linkage region biosynthesis
Identifier: R-RNO-1971475.1
